# ZNF765 (zinc finger protein 765)

Organism: Homo sapiens
Source: ChEA3 tissue library, urinary
Content: genes co-expressed with the factor in samples of this tissue

Co-expressed genes (300):
EFCAB11, ZNF383, PIGL, FRRS1L, ZNF345, ZNF891, ZNF273, ZNF549, C2orf92, ZNF674, ZNF829, MTO1, OPRD1, CA5B, ZNF774, SLC26A8, TMEM236, DNAL1, CHST6, ZNF793, ZNF490, ZNF470, SCIMP, RP11-586D19.1, PXMP4,
RP11-226E21.4, CASP16P, ZBTB8B, FAM221A, AC025335.1, CTD-2026D20.3, SMG1P7, ZNF382, OR7D2, SIGLEC10, SVOP, C5AR2, TPTE2P2, SLC35A3, SSTR2, RP11-286N22.8, SLC25A16, GTF2IP7, LRRD1, RP11-52B19.10, MPV17L, PAAF1, BCAS4, MAPKAPK5, ZNF283,
ZNF19, RAD51D, DNAAF1, AP4S1, P2RX7, FER1L5, SLC25A45, ZNF169, DFFB, CARD14, AC156455.2, SLC60A2, RAD9B, ZNF8, XPNPEP3, GPR82, TMEM191C, SBF2, ZNF605, KRT42P, A1BG, ZNF726, CRX, ZBTB25, FAM227A,
C2orf81, BMS1P1, ZNF26, ZNF431, ZNF506, ZNF268, SAG, ZNF557, CHST12, ZNF556, ZNF568, RP11-680E19.1, ZNF675, CHFR, SCAI, RP11-551L14.4, TAF8, ZNF70, MORN3, ADGRD2, TCEANC2, RSPH10B, BEND2, HNRNPA1P54, SPN,
CA6, HINFP, TLCD2, AC105339.1, ZNF347, NLRP12, RPS6KA5, GUSBP2, TMEM266, PCDHA9, SCAND2P, CTRC, KCNB1, ATCAY, FAM74A4, CATSPERB, TSLIG3C, ZNF548, RP11-849H4.2, LRIG2, VENTX, RP11-307A17.2, ZNF483, FBXO27, KIR3DX1,
AGO3, ORC4, CEP43, MOCS3, NKAP, FBXO48, SPP2, FAM186A, BCLAF3, CFAP107, SV2C, SLC19A4P, IZUMO2, DRAXIN, CTD-2521M24.4, P2RX5-TAX1BP3, ZNF546, HAMP, CROCCP3, ZBTB3, ZNF969P, ZNF843, ZNF583, GPR37L1, AACS,
RP11-111M22.2, KCNA7, ZNF788P, AL354828.1, CTD-2245F17.3, GFI1B, WHAMMP3, CTCFL, GOSR1, GFOD2, ZNF20, SRARP, SLC24A4, RSU1P2, TMEM239, ZNF329, NANOGP1, ABCB9, PDE12, C12orf76, AP5S1, ZNF714, FAM153CP, BCL2L14, GK5,
USP8, SAR1B, BLOC1S6, SLC27A5, ZBTB8A, RP11-58E21.1, DCDC1, TEX13C, ARL17B, ZNF99, LRTOMT, RP11-77H9.1, PTGES3L, ECT2L, ZNF766, LINC02210, TOR1AIP2, PCBD2, GABPB2, ZNF814, CEACAM8, CSF2RA, SMIM31, WDR31, CATSPER2,
CTD-3006G17.2, TBC1D27P, DMBT1L1, ASB18, HOATZ, NPFFR1, OTUD6A, TERB1, RILPL2, ZNF665, DAND5, LILRA5, HELB, FCAR, NOS2P3, SUZ12P1, DNAJC24, CIMIP5, ZNF785, RP11-270M14.1, ZNF844, OAZ3, MDS2, SLC9A7, ARL11,
ZNF264, C3orf62, TRPC5, TCF23, CTD-2554C21.2, LILRA2, CSPG4P12, CA5A, C1orf167, CTD-2206N4.4, IARS2P1, CIROZ, MRPS17P1, FAM9C, BRDT, CFAP97D1, ZNF716, RASGRP3, THAP6, METTL6, TIMM23B, ZNF713, AC111200.2, MTND2P12, CLVS1,
GOLGA8R, ZKSCAN3, LRCH3, DNAJC5B, ATP6V0A2, MTPAP, RSPH10B2, IL12RB1, KLHL33, CYP1A2, OR51E2, DRC8, MS4A10, RDH13, SPIRE2, DLEU1, VPS53, FCRL2, HERC4, TCEANC, METTL21A, SLC36A3, RBM22P2, PSMG4, RP11-570L14.1,
MYCBPAP, CCDC38, TMEM67, FCF1, AMD1P4, IRGQ, TMEM45A, PRR23C, PMCHL1, HEMK1, ZNF570, RP11-169L17.3, RP11-266L9.1, CD33, ZC3H12D, FAAP24, TSPAN10, STKLD1, HCAR1, TSSC2, MPLKIP, RP11-809N15.3, RPS6P20, DNAAF6, ATP1A4
